# skeletal system morphogenesis

Organism: Mus musculus
Source: miEAA, miRPathDB GO Biological process mature

microRNAs (2):
mmu-miR-133b-3p, mmu-miR-133a-3p
